Organism: Gallus gallus
Source: miRDB v6.0
Method: targets predicted by MirTarget, scored from 50 to 100; a score above 80 is most likely real

Predicted targets, score 80 to 90 (12):
BDNF DUSP16 ETFDH GPD1L KNG1 MID1IP1 MOCS1 PABIR2 PDXK PITPNB RSPRY1 SLC25A37

Predicted targets, score 90 to 100 (5):
- PFKFB2 (6-phosphofructo-2-kinase/fructose-2,6-biphosphatase 2)
- ISCU (iron-sulfur cluster assembly enzyme)
- NDUFS7 (NADH:ubiquinone oxidoreductase core subunit S7)
- MIGA2 (mitoguardin 2)
- IDH3A (isocitrate dehydrogenase 3 (NAD(+)) alpha)

Transcript models since retired from RefSeq, score 80 or more (7):
- XM_004934974
- XM_004944058
- XM_015275311
- XM_015289788
- XM_015292336
- XM_015292337
- XM_015296458

microRNA: gga-miR-210a-3p
